# ZNF551 (zinc finger protein 551)

Organism: Homo sapiens
Source: ChEA3 tissue library, brain
Content: genes co-expressed with the factor in samples of this tissue

Co-expressed genes (300):
RP1-85D24.2, CFL1P8, RP11-373A6.1, KRT38, TREML4, PRODH2, RP11-959F10.4, CYLC1, FOXD4L3, MROH2B, CTC-507E2.2, CUEDC2, RBM17P1, NECTIN3, ZC3H11A, TRPM8, RP11-386I23.1, TRAIP, TPTE2P3, RP11-1023L17.1, TNFSF11, RP11-281H11.2, AGGF1P10, RP11-97F8.1, EIF6,
SPRY1, CCT6P4, ARHGAP25, SLC6A14, RP11-521C10.1, IQCH, DDX47, CIMIP5, TEX38, RBM17P2, BSPRY, OLIG2, RP1-76C18.1, ALG11, LLNLF-187D8.1, SLC66A1, CTD-2554C21.2, AL365202.1, OR10AE3P, DNAH3, NIBAN3, NPEPPS, MANEA, IL12RB1, RP11-762H8.2,
PATE4, KLHL40, MTND1P15, TCF23, FGFR3P5, RP11-709A23.2, PRSS27, MRPL33, ANKRD10, TTC39DP, EEF1A1P32, FOXM1, KCNE3, RP11-492C2.1, RPAIN, TRAF3IP2, SKINT1L, C2CD4A, ASB9P1, TBX4, LDHBP1, PRPS1L1, RP11-515E23.1, NPC1L1, CAPZA3,
TCAM1P, PTTG1, PRRG4, RP11-454F8.2, ERCC8, OR7E1P, SIGLEC11, PRAP1, ANKLE1, CERKL, HPS6, HERC2P8, CRLF3, PRIM1, RPL7P16, SAA3P, ZC3H11B, ZNF599, CKS2, HERC2P5, AASS, RP11-69I13.1, PSMB5, UIMC1, ASNSP6,
MTF2, ZNF221, SHISAL2A, RP11-466F5.6, HCAR1, ZBTB3, FLAD1, HAUS6, RAD52, RP11-568K15.1, NPR1, RP11-151H2.1, RDH16, SERPINA10, RP11-113K21.1, PAICS, KIF22, ATP1B4, MSH6, NUP155, AL513523.1, AL513523.2, KLRB1, WDHD1, XRRA1,
SLC36A3, RP11-74M13.4, EIF4E, LRRC8C, RPL7, PKD1L2, EMX2, MIER3, RPS3AP24, RP4-635A23.4, RP11-616L12.4, DAMA-236L13.20, FUT2, FAM180B, ZNF286A, NUSAP1, TNFRSF9, NANOGNBP3, ADGRE2, GOLGA6L1, HRH4, ZFP92, ZNF814, MMS22L, TOR1AIP2,
THRAP3, PSD4, MRE11, UNC45B, RP11-286N22.8, C9orf72, EXOG, TMEM41B, SKIDA1, CHD1, SEL1L2, ZFP42, RP11-130N24.2, SAYSD1, CYP4F8, SLC52A1, CD6, PLA2G7, TTI2, POLR1G, WIZP1, IPO9, NUGGC, PDE6A, LEP,
SLC22A25, CTB-134H23.3, TRIM61, AC008565.1, CBX5, MCM6, RP11-229P13.2, AC156455.2, AICDA, MEP1A, PSTPIP1, AIPL1, RP11-454P7.1, ITIH1, SPIB, C2, MED20, SHQ1, RASGRP4, EEF1A1P5, SRP9, APELA, CDC25C, NECTIN4, HTR1D,
PITPNB, S100PBP, RPSAP45, REST, IKZF3, ACSM2A, DPH6, ADAMTS6, MLLT10, BRIP1, RBM23, PNLIPP1, HELLS, FAM169BP, PTGIS, UGT1A1, TTLL5, UGT2A1, PAFAH1B2, ZNF101, TSPYL6, RP11-307A17.2, HMGB2, CLEC17A, LBR,
CHD7, ST8SIA2, BHMT, DYDC1, MELK, CEP152, CLEC7A, ZNF669, TGFBR1, WDR27, MCM3, YWHAQP5, NOS2P3, RIBC2, CSNK1A1, MIOX, UBE2Q2P1, MIA2, LY9, ARHGAP11B, SINHCAF, PAN3, XRCC5, IQANK1, HMGN2,
AAAS, CCDC14, CNOT9, CLNK, RP11-572P18.1, C5AR2, CTRC, CFAP107, DHX36, ZNF788P, OLA1P3, COLEC11, ILF2, TECRL, SPDYE16, ZNF233, GTSF1, TIMELESS, SUPT16H, DAPK2, CSMD2, RP11-124L9.1, BCO2, NUP107, EPPIN,
ZNF431, HAT1, SLC14A2, RBM8A, DNAJC17, PLG, CTSLP2, PBOV1, RP4-635A23.3, DELEC1, TUBB, P2RX4, CYP27C1, RP4-575N6.2, NT5C1B, AKR1B15, NCKAP1L, ARID2, MRPL42, TMEM236, WNK3, RBL1, DUX4, NANOG, SLC5A1
